# cochlear disease

Organism: Homo sapiens
Source: Harmonizome dataset DISEASES Text-mining Gene-Disease Association Evidence Scores
Set type: disease
Association: gene-disease associations from automated text-mining of biomedical literature
Measurement: association by text-mining

Genes (8):
EDN3 SOX10 EDNRB PAX3 PTGER4 GATA3 TNFRSF1B IL1B
